GO term: heterotrimeric G-protein complex assembly
Species: Xenopus tropicalis
Database: Gene Ontology annotations
Description: The aggregation, arrangement and bonding together of a set of components to form a heterotrimeric G-protein complex.
Identifier: GO:1902605
Synonyms: heterotrimeric G-protein complex formation
Parent terms: is a protein-containing complex assembly
Aspect: biological process
Evidence codes: IBA biological aspect of ancestor

Genes annotated directly (1):
- pdcl (phosducin like): involved in, IBA
